negative regulation of cell population proliferation
Homo sapiens, Harmonizome dataset GO Biological Process Annotations 2023

Any process that stops, prevents or reduces the rate or extent of cell proliferation. (Gene Ontology, GO_0008285)

Link: http://amigo.geneontology.org/amigo/term/GO_0008285
Set type: biological process
Association: gene-biological process associations from curated gene annotations
Measurement: association by literature curation

Genes (380):
SOD2, BTG4, ETS1, CD33, AIF1, TBX3, PTPN6, CDKN2B, NCK2, JAK2, DYNLL1, DRD2, NLRC3, SOX2, APOE, IFNL1, GPLD1, TOB1, PARP10, B4GALT7, DLG5, CDKN2A, PTPRJ, ATP8A2, PPM1D,
NPM1, VIP, SULT2B1, PTEN, TFAP2B, ARID2, CTBP1, ALOX15B, PINX1, REST, ADGRG1, ST18, LDOC1, PHB1, STRN, IFIT3, TINF2, CTBP2, PIM2, COPS8, MAGI2, APOD, CLDN3, H2AC6, CNOT7,
DHRS2, PLG, ING4, NOG, PTPRU, IL10, RB1CC1, MED9, HRAS, PTPN2, S100A11, VGLL4, CGRRF1, DAB2IP, SMYD2, RPS6KA2, MMRN2, IFNK, MAP2K1, GLMN, GATA2, EREG, WNT9A, CTCF, BMP4,
FKTN, CDK10, NTRK1, FYRD1, NELL1, SOX9, ANG, IFNLR1, RAPGEF2, INHBA, PTHLH, KDM2B, PTPN14, EMD, IGFBP5, TP73, TP53INP1, TGFB1, CBFA2T3, SH3BP4, RFPL1, DUSP10, ING5, GREM1, BMPR2,
HGS, CD200, H2AC8, FRZB, TNFRSF8, CCN3, MYC, SPEG, TENT5B, ZBTB7C, TSC1, IL6, FABP3, LYN, GPER1, SKI, ATG13, AXIN2, ADAMTS1, CER1, ADARB1, MARVELD3, ADGRB1, LMNA, CDKN2C,
NIBAN2, WNT5A, STK11, IFI35, NME1, BTG1, MYO16, CD300A, TBX5, OPRM1, ITGA1, GATA3, NOS3, AVPR2, ENPP7, VHL, GTPBP4, SIRPG, SMAD6, INCA1, IGFBP3, PLXNB1, PER2, PAK1, TENM1,
KLF10, TSC2, EIF2AK2, SH2B3, MYO1C, PLPP1, CTNNB1, ZBTB49, IL12A, P3H1, IRF6, THBS1, EEF1E1, SLC16A2, F2R, CHERP, TFAP2A, SOX4, PHF14, KRT4, PKD2, SFRP4, RGCC, B2M, NF1,
PTGIR, TP53I11, TNFAIP3, BNIPL, FGFBP1, PEX2, MYOCD, SFRP2, TESC, TGFBR3, RERG, MCC, COL4A3, MDM4, NRG1, TMEM127, PBRM1, TP53, CCN6, E2F1, ATG101, ADORA3, NODAL, SOX11, FOXP3,
NDRG4, TNN, CDKN1A, IL26, CDH13, PRKRA, BMPR1B, NUP62, WNK2, CIB1, SST, HSPA1B, SFRP1, MEN1, ULK1, RNF139, IGFBP6, TRIB1, IGFBP7, NUPR1, TIAL1, CYP27B1, NF2, CDKN1C, TREM2,
NOTCH1, TOB2, ITGB1BP1, IFNG, RBM5, WT1, PLAAT4, TNS2, DNAJB2, ADRA1D, CYP1B1, CGREF1, CDK6, NEURL1, E2F7, CDC6, FABP6, SAV1, AQP11, CDKN2D, DRC4, IL1B, MFN2, CXCL8, NUPR2,
CDKN3, BMP5, RARG, DUX4L1, OGN, PPARG, ERBB4, SFRP5, CCL23, ATF5, APP, CDC73, P3H3, P3H2, GET1, PTPRK, IFITM1, SMAD3, AZGP1, HMGA1, FTH1, GPNMB, PDS5B, FABP7, PODN,
BMP2, KAT2B, CCL3L1, TFAP4, DDAH1, RBBP4, GSDME, PML, WARS1, AKR1B1, PDCD5, COL18A1, APC, IL1A, TES, NOX4, CTNNBIP1, HSPA1A, HMOX1, HES1, CEBPA, ACVR1C, POLR2D, UMOD, KLF11,
TGFB3, MINAR1, RNF41, DNAJA3, CXCL1, ALDH1A2, SLURP1, TGFB1I1, DLL4, POU1F1, TMIGD3, CELF1, FUZ, E2F3, PDPN, FOXO4, CSNK2B, CLMN, ACVRL1, TRIM32, MORC3, UTP20, MTSS1, NGF, INSM1,
ZNF268, ZBTB17, GDF5, PPP2R5C, TFDP1, FLCN, HPN, ZNF503, KDF1, KANK2, MN1, ZNF777, SMARCA2, RNF2, NHERF1, BTG3, TGFB2, CEL, WDR6, GML, NACC2, ING1, MSTN, PTK2B, NUDT6,
BTG2, FBLN1, TMEM115, IL12B, DLG3, HNF4A, SOX7, SCIN, PROX1, CDKN1B, IRF1, DIS3L2, RUNX3, PPARGC1A, NKX3-1, DELEC1, APLP2, OSM, CLDN19, GATA6, THAP12, ABI1, EPPK1, DLL1, ADAMTS8,
ATRAID, MAGED1, MYOG, GSTP1, RAF1
